fin fold actinotrichium
Danio rerio, ZFIN single-gene phenotypes, by affected structure or process

Portion of tissue which is a slender, horny, flexible, unsegmented fibril, which strengthens the embryonic fin fold. Actinotrichia are translucent, exhibit birefringence (double refraction) and are composed of the scleroprotein elastoidine.

Identifier: ZFA:0000089
Synonyms: fin fold actinotrichia; median fin fold actinotrichium
Parent terms: is a actinotrichium; part of median fin fold
Aspect: zebrafish anatomy

Genes whose perturbation gives this phenotype (5):
- atp1b1a (ATPase Na+/K+ transporting subunit beta 1a): (disassembled) atp1b1a<m14/m14> ZDB-PUB-160531-1
- col1a1a (collagen, type I, alpha 1a): (absent) col1a1a<sa1748/sa1748> ZDB-PUB-180808-7
- col22a1 (collagen, type XXII, alpha 1): (rough) col22a1<j131/j131>; y1Tg/y1Tg ZDB-PUB-090616-31; (disorganized) col22a1<j131/j131>; y1Tg/y1Tg ZDB-PUB-090616-31; (decreased mass density) col22a1<j131/j131>; y1Tg/y1Tg ZDB-PUB-090616-31; 2 more
- nrg2a (neuregulin 2a): (bent) nrg2a<mn0237Gt/mn0237Gt> ZDB-PUB-150626-2; (increased thickness) nrg2a<mn0237Gt/mn0237Gt> ZDB-PUB-150626-2; (mislocalised) nrg2a<mn0237Gt/mn0237Gt> ZDB-PUB-150626-2
- sox9b (SRY-box transcription factor 9b): (decreased amount) WT + MO2-sox9b + MO3-sox9b ZDB-PUB-050209-1
